GO term: riboflavin kinase activity
Species: Sus scrofa
Database: Gene Ontology annotations
Description: Catalysis of the reaction: ATP + riboflavin = ADP + FMN + 2 H+.
Identifier: GO:0008531
Parent terms: is a kinase activity; is a phosphotransferase activity, alcohol group as acceptor
Aspect: molecular function
Evidence codes: IBA biological aspect of ancestor; IEA electronic annotation

Genes annotated directly (1):
- RFK (riboflavin kinase): enables, IEA; IBA
